glucosidase complex
Homo sapiens, Harmonizome dataset COMPARTMENTS Text-mining Protein Localization Evidence Scores

A protein complex which is capable of glucosidase activity. (Gene Ontology, GO_1902687)

Set type: cellular component
Association: protein-cellular component associations from automated text-mining of biomedical literature
Measurement: association by text-mining

Genes (17):
SI, LCT, GANAB, SLC15A1, DPP4, GANC, MGAM, ANPEP, MOGS, TMPRSS15, TREH, GAA, MUC2, GGT2P, TAP1, GGT1, PDGFB
